microRNA set: sno(s)RNA catabolic process (GO:0016077)
Species: Homo sapiens
Database: miEAA, GO Annotations indirect mature

microRNAs (45):
hsa-miR-136-3p hsa-miR-4685-3p hsa-miR-6865-3p hsa-miR-3622a-3p hsa-miR-505-3p hsa-miR-1288-5p hsa-miR-4774-5p hsa-miR-766-3p hsa-miR-6720-5p hsa-miR-4279 hsa-miR-452-3p hsa-miR-7978 hsa-miR-329-3p hsa-miR-371b-3p hsa-miR-526b-5p hsa-miR-652-5p hsa-miR-5088-3p hsa-miR-7112-5p hsa-miR-5100 hsa-miR-1228-3p hsa-miR-6512-3p hsa-miR-8485 hsa-miR-2681-3p hsa-miR-6890-3p hsa-miR-1909-5p
hsa-miR-6849-3p hsa-miR-373-5p hsa-miR-548q hsa-miR-4330 hsa-miR-616-5p hsa-miR-323b-3p hsa-miR-6516-3p hsa-miR-362-3p hsa-miR-4299 hsa-miR-670-3p hsa-miR-4287 hsa-miR-4490 hsa-miR-3622b-3p hsa-miR-4456 hsa-miR-5189-3p hsa-miR-3667-3p hsa-miR-96-3p hsa-miR-4290 hsa-miR-615-3p hsa-miR-371b-5p
